Gene set: MP_ABNORMAL_PERITUBULAR_MYOID_CELL_MORPHOLOGY
Species: Mus musculus
Database: MSigDB 2026.2.Mm, Mammalian Phenotype Ontology
Description: any structural anomaly of the flattened smooth myoepithelial cells of mesodermal origin that lie just outside the basal lamina of the seminiferous tubule
Exact source: MP:0006420

Members (5):
H3f4, Nr0b1, Ar, Dhh, Fgf9
